# Mcm family helicases (MCM)

Organism: Drosophila melanogaster
Source: FlyBase gene groups

Members (7):
- dpa (disc proliferation abnormal)
- Mcm2 (Minichromosome maintenance 2)
- Mcm3 (Minichromosome maintenance 3)
- Mcm5 (Minichromosome maintenance 5)
- Mcm6 (Minichromosome maintenance 6)
- Mcm7 (Minichromosome maintenance 7)
- rec (recombination-defective)

Identifier: FBgg0001583
Parent terms: subgroup of Dna helicases (DNAHEL)
